# positive regulation of calcium-mediated signaling

Organism: Homo sapiens
Source: Gene Ontology annotations
Aspect: biological process
Evidence codes: IBA biological aspect of ancestor; IDA direct assay; IEA electronic annotation; IGI genetic interaction; IMP mutant phenotype; ISS sequence or structural similarity; NAS non-traceable author statement; TAS traceable author statement

Any process that activates or increases the frequency, rate or extent of calcium-mediated signaling.

Genes annotated directly (32):
- APP (amyloid beta precursor protein): involved in, IGI with RAMP3, CALCR (part of amylin receptor signaling pathway) PMID:22500019
- CALCR (calcitonin receptor): involved in, IGI with RAMP3, IAPP (part of amylin receptor signaling pathway) PMID:22500019
- CCL3 (C-C motif chemokine ligand 3): involved in, IMP PMID:10679098
- CCL4 (C-C motif chemokine ligand 4): involved in, IMP PMID:10679098
- CDH13 (cadherin 13): involved in, IDA PMID:16013438
- CLEC7A (C-type lectin domain containing 7A): acts upstream of, ISS (occurs in dendritic cell; part of stimulatory C-type lectin receptor signaling pathway; part of antifungal innate immune response)
- EDN1 (endothelin 1): involved in, IDA PMID:1917960
- EDN2 (endothelin 2): involved in, IDA PMID:1917960
- GPR62 (G protein-coupled receptor 62): involved in, IDA PMID:28827538
- GRM5 (glutamate metabotropic receptor 5): involved in, IGI with PRNP (part of cellular response to amyloid-beta; occurs in neuron) PMID:24012003
- HAP1 (huntingtin associated protein 1): involved in, ISS; IEA
- HINT1 (histidine triad nucleotide binding protein 1): involved in, IEA
- HTT (huntingtin): involved in, IDA PMID:12873381
- IAPP (islet amyloid polypeptide): involved in, IGI with RAMP3, CALCR (part of amylin receptor signaling pathway) PMID:22500019
- LACRT (lacritin): involved in, IDA PMID:25530855
- NEUROD2 (neuronal differentiation 2): involved in, ISS; IEA
- NMUR1 (neuromedin U receptor 1): involved in, IDA PMID:10899166
- NMUR2 (neuromedin U receptor 2): involved in, NAS PMID:10899166
- P2RX2 (purinergic receptor P2X 2): involved in, NAS PMID:17895406
- P2RX3 (purinergic receptor P2X 3): involved in, NAS PMID:17895406
- P2RX4 (purinergic receptor P2X 4): involved in, IMP PMID:10899068; IDA PMID:10969036
- P2RX5 (purinergic receptor P2X 5): involved in, NAS PMID:17895406
- PDGFRA (platelet derived growth factor receptor alpha): involved in, IMP PMID:2554309; IEA
- PDGFRB (platelet derived growth factor receptor beta): involved in, IMP PMID:2554309; IEA
- PLCG2 (phospholipase C gamma 2): acts upstream of or within, ISS (occurs in dendritic cell; part of stimulatory C-type lectin receptor signaling pathway; part of antifungal innate immune response)
- PRKACA (protein kinase cAMP-activated catalytic subunit alpha): involved in, TAS (occurs in heart) PMID:23507255
- PRNP (prion protein (Kanno blood group)): involved in, IGI with GRM5 (part of cellular response to amyloid-beta; occurs in neuron) PMID:24012003; IBA; IEA
- PTPRC (protein tyrosine phosphatase receptor type C): involved in, ISS (occurs in B cell; occurs in lymph node); IEA
- PTPRJ (protein tyrosine phosphatase receptor type J): involved in, ISS (occurs in B cell; occurs in lymph node)
- RAMP3 (receptor activity modifying protein 3): involved in, IGI with APP, CALCR, IAPP, CALCR (part of amylin receptor signaling pathway) PMID:22500019
- TRAT1 (T cell receptor associated transmembrane adaptor 1): acts upstream of or within, IDA PMID:11390434
- TREM2 (triggering receptor expressed on myeloid cells 2): involved in, IDA (occurs in myeloid dendritic cell) PMID:11602640; IBA; IEA

Complexes and other annotated entities (1):
- Amyloid-beta protein 42 oligomeric complex: involved in, IDA PMID:24012003

Further genes annotated to more specific terms (19):
- TNF (tumor necrosis factor)
- LMCD1 (LIM and cysteine rich domains 1)
- CHP2 (calcineurin like EF-hand protein 2)
- PPP3CC (protein phosphatase 3 catalytic subunit gamma)
- CHERP (calcium homeostasis endoplasmic reticulum protein)
- SPPL3 (signal peptide peptidase like 3)
- PTBP1 (polypyrimidine tract binding protein 1)
- CAMTA1 (calmodulin binding transcription activator 1)
- PPP3R1 (protein phosphatase 3 regulatory subunit B, alpha)
- IGF1 (insulin like growth factor 1)
- CIB1 (calcium and integrin binding 1)
- AKAP6 (A-kinase anchoring protein 6)
- PPP3CA (protein phosphatase 3 catalytic subunit alpha)
- PCP4 (Purkinje cell protein 4)
- AKAP5 (A-kinase anchoring protein 5)
- SLC9A1 (solute carrier family 9 member A1)
- PPP3R2 (protein phosphatase 3 regulatory subunit B, beta)
- PPP3CB (protein phosphatase 3 catalytic subunit beta)
- C10orf71 (chromosome 10 open reading frame 71)

Identifier: GO:0050850
Synonyms: positive regulation of calcium-mediated signalling; up regulation of calcium-mediated signaling; up-regulation of calcium-mediated signaling; upregulation of calcium-mediated signaling
Parent terms: is a regulation of calcium-mediated signaling; is a positive regulation of intracellular signal transduction
Regulates: positively regulates calcium-mediated signaling
Child terms with annotated genes: positive regulation of calcineurin-mediated signaling (20); positive regulation of CAMKK-AMPK signaling cascade (3)
